Organism: Homo sapiens
Source: Harmonizome dataset GeneRIF Biological Term Annotations
Set type: biological term
Association: gene-biological term associations from literature-supported statements describing functions of genes
Measurement: association by literature curation

Genes (47):
ADRA2A, ADRA2B, ADRA2C, AMY1A, ASIC3, AVP, CA6, CALCA, CALHM1, CD36, CDK5, COMT, CPSF6, ELMOD3, ESR1, FFAR4, FOXP2, GJB2, GRM7, GUCY2D, HMOX1, HTR1A, IGF1, IL6R, LEP,
MC2R, MET, NGF, OPRM1, OR3A1, OR7D4, OTX2, P2RX3, PDYN, PPP1R1B, SCN10A, SCN9A, SLC45A2, SLC6A4, TAC1, TACR1, TAS1R2, TAS1R3, TAS2R38, TPH1, TRPA1, TRPV1

Set: perception
